D-ribose catabolic process
Homo sapiens, Gene Ontology annotations

The chemical reactions and pathways resulting in the breakdown of D-ribose (ribo-pentose).

Identifier: GO:0019303
Synonyms: D-ribose breakdown; D-ribose catabolism; D-ribose degradation
Parent terms: is a D-ribose metabolic process; is a pentose catabolic process
Aspect: biological process
Evidence codes: IDA direct assay; IEA electronic annotation; NAS non-traceable author statement

Genes annotated directly (2):
- NUDT5 (nudix hydrolase 5): involved in, NAS PMID:10567213; IDA PMID:21389046
- RBKS (ribokinase): involved in, IEA
